# rRNA (guanine-N7)-methylation

Organism: Escherichia coli K-12
Source: Gene Ontology annotations
Aspect: biological process
Evidence codes: IEA electronic annotation

The addition of a methyl group to the N7 atom in the base portion of a guanine nucleotide residue in an rRNA molecule.

Genes annotated directly (2):
- rlmL (fused 23S rRNA m(2)G2445 methyltransferase and 23S rRNA m(7)G2069 methyltransferase): involved in, IEA
- rsmG (16S rRNA m(7)G527 methyltransferase): involved in, IEA

Identifier: GO:0070476
Parent terms: is a RNA (guanine-N7)-methylation; is a rRNA base methylation
